Disease: congenital myasthenic syndrome 3A
Species: Caenorhabditis elegans
Database: Alliance of Genome Resources disease annotations
Description: A congenital myasthenic syndrome characterized by autosomal dominant inheritance of postsynaptic neuromuscular junction defects resulting in prolonged synaptic currents and early-onset progressive muscle weakness that has material basis in heterozygous mutation in the CHRND gene on chromosome 2q37.
Identifier: DOID:0110666
Synonyms: CMS3A; congenital myasthenic syndrome 3A, slow-channel
Parent terms: is a autosomal dominant disease; is a congenital myasthenic syndrome
Evidence codes: IEA electronic annotation

Associated genes (1):
- acr-3 (Acetylcholine receptor subunit beta-type acr-3): implicated via orthology, IEA based on CHRND (Hsa), Chrnd (Mmu)
